# NR3C1 (nuclear receptor subfamily 3 group C member 1)

Organism: Homo sapiens
Source: RegNetwork

Targets (953):
ANAPC2, CPED1, BLOC1S1, FAM20B, MRPL52, CPLX2, TRIM48, SLC39A7, MIR646HG, CBLB, CDKN1A, TBL3, ARMC12, VWA7, ANXA2, SCNN1A, MIR3186, HYAL2, SSC5D, MYOG, SPG7, RTL10, ELL2, ZNF595, OR5L2,
ATP5MC3, SNORD36B, CCND3, GFOD2, SUMO4, PER1, PPP1R3E, ZNF740, NUP62, KIF21A, FKBP5, POU2F2, FANK1, CDK6, LOC339874, LOC100505716, DEXI, MIR214, BCL3, TNFRSF1A, AP2A1, MIOX, RFESD, SIGLEC7, HNRNPU,
SUDS3, CXXC1, TP53BP1, H2AC20, ZNF624, PRR5, GPRIN2, NEAT1, LINC01588, PPFIBP2, JUN, PTMS, DRGX, MIR153-1, AKR1C2, NBPF1, THTPA, TXNIP, RNU5E-1, RNU5D-1, JUN-DT, ASXL1, PRR15L, SNORA55, TMEM25,
PPP2R2C, DPP3, CIAO2B, ADA, LOC100131496, MIPEP, POU2F1, PSMD12, LEMD2, PHLDA3, TBC1D17, BBS1, MED29, SLITRK5, SYMPK, SRRM3, MIR22, H4C2, EMC9, MCTP1, CALM1, COX11, AKAP10, SERINC2, GAA,
RRM1, SLC22A5, IMPDH1, CAMKV, DCAF11, TRIM63, CCDC174, LINC00319, NKPD1, KRT80, GANAB, MIR4284, C20orf204, PLEKHG2, CDK2AP1, MIR22HG, MRPL38, H2BC14, CYP2U1, MIR382, H4C9, MIR654, PSMC3IP, KRT7, ARRDC1-AS1,
H4C12, ZNF579, FTH1, STAT5A, TPM1, SNHG9, ZNF248, PPOX, IL17RE, PHKA2-AS1, TIAL1, RASSF4, OR1N2, INHBA-AS1, NCKIPSD, NGDN, H4C4, ADNP, SLC32A1, POLR2A, SUOX, NEU1, CA9, H3C4, SNORA3B,
DUOXA1, CALD1, KAT7, MIR106B, TM9SF1, MIR432, MIR376A1, ADM5, CYP21A1P, MED14, CCT4, ALOX5AP, H3C2, SPATA2L, IDH3B, SNORD43, MIR4739, MAP1LC3B, MTRNR2L1, AKR1B10, SLC19A2, GPR161, FEZF2, B4GALT2, TM9SF4,
COX14, H4C8, SLC25A45, SHF, HDGFL1, ETS1, HRH1, AHNAK, POFUT4, RPH3AL, TNXB, PA2G4P4, BANP, HRCT1, GATC, SLC7A14, EXOC3L1, TRIAP1, NCOR2, TYR, RAB41, S100A10, ARRDC3-AS1, MIR1260B, IQCE,
OR4D10, IQCJ-SCHIP1, MGC2889, LINC00602, OR10V1, MROH6, SNORD83A, CYP2B7P, ZBTB20-AS1, EDN3, PCK2, MT2A, OR8D1, LEKR1, SKIL, FHIT, MDP1, CDK12, LTBP2, DVL2, TSN, PLAAT1, H2BC6, ATP6V0E2-AS1, PSG10P,
KRT32, MRPL28, PAX8, MRPS5, KRTAP2-3, ERF, SLX4IP, VSTM2B, HNRNPL, MT-CO1, MIR503HG, SFN, POU1F1, ARHGEF26-AS1, RARA, KRT8, DHRS2, PTGES3, NR3C1, PRPF6, PSMB5, NUP85, MSI2, KDM3B, ANGPTL4,
RASD1, BHLHE40, NFKB1, TRIM28, MIR503, TPPP2, STXBP4, ALDH3B1, ALDH3A1, HSD11B1, GRAMD4, BAX, BRF1, STX1B, PSD, SPATC1, MFSD2A, SOX3, TCIM, ST13, FYN, SLC6A10P, CDHR4, MIR134, MRPS31,
PLEC, NCOA6, NUDT8, ELN, PYGB, FOXL2, HES1, AVPI1, BRD1, AURKA, ATP6V1G2-DDX39B, PFDN5, KANSL3, TRMT61B, ZNF718, LONP1, RAB7A, LRRC14, NOP9, MIR424, MKKS, H2BC4, ARHGEF39, DUSP1, IRX3,
TNNI1, BCL9L, SIAH1, USP31, TMSB10, BCL2L2, THAP4, NCAM1-AS1, POMGNT1, HECTD2, HIP1, RAB30-DT, TIMM8A, HNRNPUL1, CYP4F3, MIR381, EHMT1, PDIA2, FTCDNL1, CIC, CCN5, TNS2, WNT6, PTPRJ, RNF14,
H2BC7, SMARCB1, GRIP1, MGME1, CD109, SNCAIP, NKG7, MIR1207, ATXN7L3, DNAJC5B, PCDHA12, OR4D6, MIR5008, RXRB, STRIP1, NIBAN2, STAT3, TEX35, CRHR2, CYCS, CEACAM16, HIF3A, MIR1185-1, HAPLN2, PGM3,
RLN1, FBXO31, CCDC17, GRAMD1B, FGF18, SRF, SCX, STAT5B, HSD11B2, SLC25A4, SMAD5, MAPK12, PRR7, JUNB, CHIC1, H2AC21, HOXD-AS2, PSME1, SLC10A2, CRYBG3, MDM2, ZFR, ERCC6L2, GRAMD1A, METTL3,
TIMM22, RPS11, E2F4, SNX16, TP53, RPS19, PPARGC1A, MIR323B, CHMP4A, ARRB1, TCAP, H2AC4, NPR2, ETFB, CYP19A1, H4C11, MAPK15, EIF4E, NR2F2, NUP153, SSU72, TRAIP, GTF2H3, WRN, PNN,
MRPS31P5, DCHS2, NR3C2, CYP21A2, SMARCD2, NPY4R, SSNA1, PNMT, ITGB1, CAVIN2, CLCF1, TP53I3, PDLIM1, NCOA2, CASK, MIR4700, FGF13, RECQL4, H2AC7, BRCA1, SIPA1, KLF9, TNXA, SNORA10, STAT1,
NR1H3, MFAP5, EIF2B1, SIK1, BBC3, ITPKC, NEDD8, IRAK3, RC3H1, VAMP2, LOC100505978, RPS2, KRT222, ZNF341, AAR2, TMEM18, RBP2, PBX1, GK, SERPINE1, ITGA5, MIR433, IQCJ, ATP1B1, ZNF185,
TMEM14C, SMARCA4, NOL3, UBE2I, NOL4L-DT, REC114, ZFAND5, CHAT, H2BC21, CDK5R1, TMEM256-PLSCR3, PRKACA, FOXP1, CIMAP1C, IL1RN, ATP5MG, MTNAP1, ZBTB16, HERC2P9, C1R, LGI3, HCN1, HEXA-AS1, GAS7, PMF1,
FGF16, EEF1D, TRMT61A, SEMA4A, TMEM129, PRMT5, MIR93, KIAA0319L, YEATS4, SGK1, IL1RAPL1, MIR136, PLXNC1, TCF4, SPP1, NRIP1, MIR300, MIR668, SNORA64, PABPN1, LOC550113, BAD, KPNA2, STOM, TNS4,
CUEDC1, POLR2L, SNORD139, TBC1D24, LIFR, SLC25A35, PRR5-ARHGAP8, LINC00910, MAPK1, ESPNP, SNORA78, UNC45B, CALR, MIR324, NFKB2, DLG4, PLCXD2, SOX12, HSP90AA1, RCE1, PSME2, PHYHD1, DDX54, STK3, CDC42EP3,
UBR2, MIR431, LRSAM1, IL18BP, ATP6V1G2, SMAD3, UGT1A1, HMGB2, SMARCC1, RAPGEF3, OR2A25, MIR376A2, MALAT1, CAMKK1, NOL4L, CENPU, DECR1, ELK1, KRT18, OR1A2, YWHAH, SDK2, MIR103A1, WDR97, SLC29A2,
YWHAQ, MYEOV, NUCLEOLIN, RBM39, SKIDA1, CWC25, MUTYH, DYNC1H1, MPDU1, SNORA51, BAG1, MAF, PCED1B-AS1, TBCB, FIGNL2, SULT2B1, DDX51, IFNGR2, BORCS6, ECD, POM121L9P, ENTPD2, NLE1, ZNF335, H2AJ,
HSPB9, HSPA1A, E2F6, TUG1, OR10Q1, DDIT4, LDHA, ATG4B, PUSL1, SNORD73A, MIR4721, C1orf198, MIR4471, MIR485, C1orf174, DYNC2I1, MMACHC, NOXO1, LINC02870, RHEX, C5AR1, PCDHGB5, FIRRM, CCL20, RTL9,
PPIG, SFRP2, GIP, DOK7, C11orf86, TBP, MUS81, RELA, H4C5, LOC285847, CREB1, RNF130, SNORD57, GGT5, RBM23, AXL, TMEM9B, KCNAB2, BCL2L1, LYPD4, BGLAP, SOCS5, RBFOX3, TRNP1, AGRP,
H3C1, FBXL19-AS1, FASN, ABHD4, RPL12, RPS16, SNORD24, EZH1, SBK3, UBASH3A, DIXDC1, CEBPA, VMA21, PAX8-AS1, PON2, ATF2, LTBR, RANGRF, PDIA6, LMNA, CAMK2A, NEDD9, SLC7A8, TRIM24, TPPP3,
SCARNA21, ORMDL2, CBX4, OR4D9, C14orf119, SEZ6L2, COPS6, TAP1, H1-1, SNORD127, MIR4695, GABRB1, LIME1, MYL6, RAF1, IRF2BPL, SUMO1, RAB25, ID1, NCOA1, TAT, DCAF6, PSMB11, PCED1B, ADRA1B,
CDC42EP1, DHRS1, DACH2, MAP3K6, SLC33A2, GLA, RPS15, EPCIP-AS1, DPF3, LINC00473, AGO1, SLC7A5, H4C16, ABCB5, CAPN2, CTHRC1, TRAF3IP2, IDE, MAOA, HEXA, SYT1, ANGPTL2, IGSF22, RPL13AP20, MIR376B,
CHD9, C19orf33, ACBD4, NR1I2, C10orf62, LAMP1, TNFRSF4, AR, CLDND2, UBC, FOSL2, SNX18, ANPEP, SNX5, NECTIN3, SRPK2, LRRC24, GSG1, RHOBTB2, ANKRD1, KRT5, BAIAP2, PABPC1L2B, PCIF1, C11orf91,
PCDHB4, CRIP2, LRRN4CL, ARPC5L, LINC00332, RABIF, SLC18A3, CALCR, KCTD15, MT1L, SSR4, DKK1, SF3B6, CPT1C, SGMS1, LCK, TMEM164, SNORD56, PPP4R3B, MAPK3, UBAP2L, PRELID1, ITGB1BP2, TXN, POLDIP3,
MAPK8, IL27, WNK2, GRPEL2, PARD6B, MIR4256, ELMO1, B4GALT1, LINC00324, PCDHB1, NXPH3, NFASC, EML3, PDZD11, TINF2, TGFB1I1, ACIN1, KIFC3, XAF1, GNB1L, CNR1, ABLIM1, TMEM178B, PRC1, H1-6,
NR2F6, ANKRD30BL, ABCC3, CBLN4, NCOR1, CREM, ETS2, RABEP1, TSPAN4, ASTN2, OR8D2, SLC45A4, GPRC5A, STX5, CIDEC, TPT1-AS1, HES7, MIR2355, COQ8B, PPFIBP1, PLEKHA7, PAF1, HOXC13, PRRX1, TMEM52,
MDGA2, C1RL, CYCSP52, ZC4H2, VCF1, NRG1, PSCA, TAF8, DAP3, EGLN2, ZFP36, RNF166, H2AC6, NOC4L, MIR589, PXN-AS1, ZMAT2, AJUBA, H4C1, NFKBIA, ATP6V0D1, CPEB2-DT, CCDC124, CDK4, H1-0,
CREBBP, TXNRD1, NDUFA10, EFTUD2, RLN2, UQCRHL, SNORD86, TMEM82, ADCY6, PRKDC, WNT10A, POU2AF3, SPAAR, CDC45, RAB12, CYP8B1, MUC4, CSAD, CSNK1D, BHLHE22, MCM7, DENR, PTX3, CKB, MAOB,
FAM229A, HDAC7, KCNJ16, PPP3CB, WDR74, SMARCD1, FUT4, SNORD83B, LOC100132215, FOXF2, RHOB, SNORD36A, MIR25, CASTOR1, OR4D11, JPH2, NR4A1, LRP4, SNORD17, FZD9, NOVA2, SLC22A6, TUBGCP6, ESR1, FOXO3,
YIF1B, MIR127, CSTF1, LCAT, ANKRD39, TAAR5, MANCR, CSF3, SMARCE1, MAN1B1-DT, FAM50B, LOC100272217, WFDC3, CTU2, KPNB1, H2AC14, LAMA5, EGFL8, GMPR2, GSDMB, MT1X, KDM5A, TRIB1, AMHR2, PABPC1L2A,
ARRDC1, CCND1, TSPAN6, CCNT2-AS1, USF1, LINC01134, RNF151, LOC100128770, KLHL41, ROCK1P1, AMIGO2, CRTC2, ITGB8, IPO4, LINC03042, KCTD17, MIR4324, FKBP4, AKT1S1, RPS6KA3, DGCR6, RBM42, TMEM256, ORAI3, ALOXE3,
LRRIQ4, MIR3167, NFKBIB, SLC4A2, H4C3, VAX1, S100P, MIR1185-2, DPYSL5, SNORD36C, KIF4A, AP5S1, SIGLEC9, ONECUT1, VDAC2, IL4I1, TSG101, PELP1, CEBPB, SMARCA2, PRDM13, SH2D6, JRK, UBB, CSF1R,
PUF60, TTC36, PNRC1
